Organism: Danio rerio
Source: ZFIN single-gene phenotypes, by affected structure or process
Aspect: biological process

Genes whose perturbation gives this phenotype (1):
- gtpbp3 (GTP binding protein 3, mitochondrial): (increased occurrence) gtpbp3<zf2239/zf2239> (AB) ZDB-PUB-190328-4

Phenotype: mitochondrial tryptophanyl-tRNA aminoacylation
The process of coupling tryptophan to tryptophanyl-tRNA in a mitochondrion, catalyzed by tryptophanyl-tRNA synthetase. In tRNA aminoacylation, the amino acid is first activated by linkage to AMP and then transferred to either the 2'- or the 3'-hydroxyl group of the 3'-adenosine residue of the tRNA.
Identifier: GO:0070183
Parent terms: is a tryptophanyl-tRNA aminoacylation; is a tRNA aminoacylation for mitochondrial protein translation
